Organism: Homo sapiens
Source: miEAA, NPInter precursor

microRNAs (2):
- hsa-mir-24-1
- hsa-mir-320a

microRNA set: CDK4
